Organism: Bos taurus
Source: Gene Ontology annotations
Aspect: molecular function
Evidence codes: IBA biological aspect of ancestor; IEA electronic annotation; ISS sequence or structural similarity

Genes annotated directly (3):
- PCOLCE2 (procollagen C-endopeptidase enhancer 2): enables, IBA; IEA
- FGL2 (fibrinogen like 2): enables, ISS
- PSME4: enables, IEA; ISS; IBA

Genes annotated directly: enables, IEA (6):
- CFLAR (CASP8 and FADD like apoptosis regulator)
- CLPX
- FBLN1 (fibulin 1)
- FN1 (fibronectin 1)
- PCOLCE (procollagen C-endopeptidase enhancer)
- SVBP (small vasohibin binding protein)

Further genes annotated to more specific terms (20):
TIMM50 PSME1 DMWD ROCK2 WDR48 NKX3-1 ADRM1 NLRC4 PYCARD CTSH LGMN NLRP1 TIFAB PSME2 APH1A APH1B NRDC PSME3 VCP VSIR

GO term: peptidase activator activity
Binds to and increases the activity of a peptidase.
Identifier: GO:0016504
Parent terms: is a enzyme activator activity; is a peptidase regulator activity
Child terms with annotated genes: peptidase activator activity involved in apoptotic process (2); deubiquitinase activator activity (4); endopeptidase activator activity (14)
